Organism: Canis lupus familiaris
Source: Gene Ontology annotations
Aspect: biological process
Evidence codes: IBA biological aspect of ancestor; IEA electronic annotation

Genes annotated directly (2):
- KLHL40 (kelch like family member 40): involved in, IBA; IEA
- N4BP1 (NEDD4 binding protein 1): involved in, IBA; IEA

Genes annotated directly: involved in, IEA (17):
CBX4, TTC36, BAG6, OGT, CCAR2, BAG5, STK33, PHF20L1, FHIT, EIF3H, USP38, DDRGK1, HFE, UBXN1, CAMLG, NOP53, USP5

Further genes annotated to more specific terms (3):
- FBXO32 (F-box protein 32)
- KAT2A (lysine acetyltransferase 2A)
- STYX (serine/threonine/tyrosine interacting protein)

GO term: negative regulation of proteasomal ubiquitin-dependent protein catabolic process
Any process that stops, prevents, or reduces the frequency, rate or extent of the breakdown of a protein or peptide by hydrolysis of its peptide bonds, initiated by the covalent attachment of ubiquitin, and mediated by the proteasome.
Identifier: GO:0032435
Synonyms: down regulation of proteasomal ubiquitin-dependent protein catabolic process; down-regulation of proteasomal ubiquitin-dependent protein catabolic process; downregulation of proteasomal ubiquitin-dependent protein catabolic process
Parent terms: is a regulation of proteasomal ubiquitin-dependent protein catabolic process; is a negative regulation of proteasomal protein catabolic process; is a negative regulation of ubiquitin-dependent protein catabolic process
Regulates: negatively regulates proteasome-mediated ubiquitin-dependent protein catabolic process
Child terms with annotated genes: negative regulation of SCF-dependent proteasomal ubiquitin-dependent catabolic process (4)
